# negative regulation of endopeptidase activity

Organism: Sus scrofa
Source: Gene Ontology annotations
Aspect: biological process
Evidence codes: ISS sequence or structural similarity

Any process that decreases the frequency, rate or extent of endopeptidase activity, the endohydrolysis of peptide bonds within proteins.

Genes annotated directly (1):
- TIMP1 (TIMP metallopeptidase inhibitor 1): involved in, ISS

Identifier: GO:0010951
Parent terms: is a negative regulation of peptidase activity; is a regulation of endopeptidase activity
